# c-Ets-1

Organism: Homo sapiens
Source: Harmonizome dataset MotifMap Predicted Transcription Factor Targets
Set type: transcription factor
Association: target gene-transcription factor associations predicted using known transcription factor binding site motifs
Measurement: association by computational motif search

v-ets avian erythroblastosis virus E26 oncogene homolog 1. This gene encodes a member of the ETS family of transcription factors, which are defined by the presence of a conserved ETS DNA-binding domain that recognizes the core consensus DNA sequence GGAA/T in target genes. These proteins function either as transcriptional activators or repressors of numerous genes, and are involved in stem cell development, cell senescence and death, and tumorigenesis. Alternatively spliced transcript variants encoding different isoforms have been described for this gene.[provided by RefSeq, Jul 2011] (NCBI Entrez Gene Database, 2113)

Genes (74):
ABCD1, ACADVL, ADCY7, AP2M1, AP4E1, ARHGAP31, ARHGEF10L, B3GNT5, BANK1, BAX, BSCL2, CANX, CAP1, CAPZA1, CD40LG, CLDN2, CNGA4, CTTNBP2NL, DGUOK, DOCK5, DTX4, DUSP6, DUSP7, E2F3, E2F5,
EGFLAM, EHBP1L1, FURIN, GGNBP2, GMPR2, HGFAC, HMGA1, HNRNPUL2-BSCL2, HOXC4, KIF1C, LCK, LST1, LYN, MADD, MAP4K2, MIR1284, MIR208A, MIR365A, MIR4505, MIR494, MPG, NDUFS2, NHERF1, NHSL3, NR5A2,
PEAR1, PER2, PIK3R1, RAPGEF4, RBMS2, RETREG2, RIIAD1, RIN3, RIPOR1, RPS6KA1, SEC24C, SH3BP2, SPNS3, TDRD7, TNFSF11, TNNI2, TPP2, TTN, TWIST1, USP53, VAC14, VPS39, WDR43, ZNF35
